# striated muscle cell development

Organism: Gallus gallus
Source: Gene Ontology annotations
Aspect: biological process
Evidence codes: IEA electronic annotation

The process whose specific outcome is the progression of a striated muscle cell over time, from its formation to the mature structure. Striated muscle cells contain fibers that are divided by transverse bands into striations, and cardiac and skeletal muscle are types of striated muscle.

Genes annotated directly (2):
- LMOD3 (leiomodin 3): involved in, IEA
- SDC1 (syndecan 1): involved in, IEA

Further genes annotated to more specific terms (73):
- MYPN (myopalladin)
- MYLK (myosin light chain kinase)
- MYOM2 (myomesin 2)
- ACTN1 (actinin, alpha 1)
- FHOD3 (formin homology 2 domain containing 3)
- NEBL (nebulette)
- ALPK2 (alpha kinase 2)
- WDR1 (WD repeat domain 1)
- PGM5 (phosphoglucomutase 5)
- P29616
- MYBPC3 (myosin binding protein C3)
- MYH11 (myosin, heavy chain 11, smooth muscle)
- TMOD2 (tropomodulin 2)
- A0A8V0Y055
- ACTA1 (actin alpha 1, skeletal muscle)
- MYBPHL (myosin binding protein H like)
- NEB (nebulin)
- FHL2 (four and a half LIM domains 2)
- MYBPC2 (myosin binding protein C, fast type)
- OBSCN (obscurin, cytoskeletal calmodulin and titin-interacting RhoGEF)
- MYOD1 (myogenic differentiation 1)
- MYORGL (myogenesis regulating glycosidase like)
- MYL6 (myosin, light chain 6, alkali, smooth muscle and non-muscle)
- KLHL40 (kelch like family member 40)
- NEURL2 (neuralized E3 ubiquitin protein ligase 2)
- AMBRA1 (autophagy and beclin 1 regulator 1)
- ASB2 (ankyrin repeat and SOCS box containing 2)
- SIX5 (SIX homeobox 5)
- FLII (FLII, actin remodeling protein)
- BMPR1A (bone morphogenetic protein receptor type 1A)
- LOC107050773 (uncharacterized LOC107050773)
- BMP10 (bone morphogenetic protein 10)
- TNNT3 (troponin T3, fast skeletal type)
- CNTNAP1 (contactin associated protein 1)
- ALPK3 (alpha kinase 3)
- IGF1 (insulin like growth factor 1)
- LMOD1 (leiomodin 1)
- MYOM1 (myomesin 1)
- MYLK3 (myosin light chain kinase 3)
- TMOD1 (tropomodulin 1)
- ISL1 (ISL LIM homeobox 1)
- A0A8V0YA44
- CSRP3 (cysteine and glycine rich protein 3)
- CASQ2 (calsequestrin 2)
- A0A8V0ZUU8
- BBS5 (Bardet-Biedl syndrome 5)
- TBX18 (T-box transcription factor 18)
- TBX3 (T-box transcription factor 3)
- MYOZ1 (myozenin 1)
- LMOD2 (leiomodin 2)
- MYOZ2 (myozenin 2)
- CSRP1 (cysteine and glycine rich protein 1)
- ACTN2 (actinin alpha 2)
- MYOM3 (myomesin 3)
- PDGFRB (platelet derived growth factor receptor beta)
- IGFN1 (immunoglobulin-like and fibronectin type III domain containing 1)
- PROX1 (prospero homeobox 1)
- NKX2-5 (NK2 homeobox 5)
- TNNT2 (troponin T2, cardiac type)
- SELENON (selenoprotein N)
- KRT24 (keratin 24)
- MYL9 (myosin, light chain 9, regulatory)
- MAML1 (mastermind like transcriptional coactivator 1)
- NRAP (nebulin-related anchoring protein)
- ANKRD1 (ankyrin repeat domain 1)
- PRICKLE1 (prickle planar cell polarity protein 1)
- TCAP (titin-cap)
- CFLAR (CASP8 and FADD like apoptosis regulator)
- TBX5 (T-box 5)
- MYORG (myogenesis regulating glycosidase)
- CAPN3 (calpain 3)
- TMEM182 (transmembrane protein 182)
- KRT8 (keratin 8)

Identifier: GO:0055002
Parent terms: is a muscle cell development; part of striated muscle cell differentiation
Child terms with annotated genes: myotube cell development (12); myofibril assembly (49); cardiac muscle cell development (28)
